Organism: Sus scrofa
Source: Gene Ontology annotations
Aspect: biological process
Evidence codes: IEA electronic annotation; ISS sequence or structural similarity

Genes annotated directly (1):
- SLC9A1 (solute carrier family 9 member A1): involved in, IEA; ISS

Genes annotated directly: involved in, IEA (11):
SLC9A9, SLC9A6, PDK2, SLC9A7, SLC9A2, ATP6V0A4, SLC9A3, PDK4, SLC9A4, SLC9A8, SLC9A5

Further genes annotated to more specific terms (44):
- ADCY10 (adenylate cyclase 10)
- ATP1A4 (ATPase Na+/K+ transporting subunit alpha 4)
- ATP6AP1L (ATPase H+ transporting accessory protein 1 like)
- ATP6AP2 (ATPase H+ transporting accessory protein 2)
- ATP6V0A2 (ATPase H+ transporting V0 subunit a2)
- ATP6V0D1 (ATPase H+ transporting V0 subunit d1)
- ATP6V0D2 (ATPase H+ transporting V0 subunit d2)
- ATP6V1B2 (ATPase H+ transporting V1 subunit B2)
- ATP6V1H (ATPase H+ transporting V1 subunit H)
- CA2 (carbonic anhydrase 2)
- CFTR (CF transmembrane conductance regulator)
- CLN3 (CLN3 lysosomal/endosomal transmembrane protein, battenin)
- CLN5 (CLN5 intracellular trafficking protein)
- CLN6 (CLN6 transmembrane ER protein)
- GPHRA (golgi pH regulator A)
- GPR39 (G protein-coupled receptor 39)
- HVCN1 (hydrogen voltage gated channel 1)
- LACC1 (laccase domain containing 1)
- LAMP1 (lysosomal associated membrane protein 1)
- LAMP2 (lysosomal associated membrane protein 2)
- LOC100737927 (adenylate cyclase type 10)
- OCA2 (OCA2 melanosomal transmembrane protein)
- PPT1 (palmitoyl-protein thioesterase 1)
- RAB20 (RAB20, member RAS oncogene family)
- RAB38 (RAB38, member RAS oncogene family)
- RAB39A (RAB39A, member RAS oncogene family)
- SLC26A3 (solute carrier family 26 member 3)
- SLC26A6 (solute carrier family 26 member 6)
- SLC45A2 (solute carrier family 45 member 2)
- SLC4A1 (solute carrier family 4 member 1)
- SLC4A10 (solute carrier family 4 member 10)
- SLC4A3 (solute carrier family 4 member 3)
- SLC4A4 (solute carrier family 4 member 4)
- SLC4A7 (solute carrier family 4 member 7)
- SLC4A8 (solute carrier family 4 member 8)
- SLC4A9 (solute carrier family 4 member 9)
- SLC7A11 (solute carrier family 7 member 11)
- SLC9C1 (solute carrier family 9 member C1)
- SNAPIN (SNAP associated protein)
- TCIRG1 (T cell immune regulator 1, ATPase H+ transporting V0 subunit a3)
- TMEM175 (transmembrane protein 175)
- TPCN2 (two pore segment channel 2)
- VMA12 (vacuolar ATPase assembly factor VMA12)
- VMA22 (vacuolar ATPase assembly factor VMA22)

GO term: regulation of pH
Any process involved in the maintenance of an internal equilibrium of hydrogen ions, thereby modulating the internal pH, within an organism or cell.
Identifier: GO:0006885
Synonyms: hydrogen ion homeostasis
Parent terms: is a monoatomic cation homeostasis; is a biological regulation
Child terms with annotated genes: pH reduction (1); regulation of intracellular pH (51)
